Gene set: Familial hypopituitarism
Species: Homo sapiens
Database: Enrichr library Rare Diseases GeneRIF Gene Lists
Set type: genes associated with a disease
Resource: https://www.ncbi.nlm.nih.gov/gene/about-generif

Genes (26):
LHX4, PROP1, IGFALS, GH1, RNPC3, FOXA2, POU1F1, WFS1, GHRHR, IGF1, WDR11, HESX1, LHX3, ARNT2, BMP4, SOX3, GLI2, TBX19, PROKR2, IRF6, GNAI1, RBM28, NR0B1, ROBO1, STX16,
IGSF1
